Gene set: nuclear-transcribed mRNA catabolic process, nonsense-mediated decay (GO:0000184)
Species: Caenorhabditis elegans
Database: WormEnrichr library GO Biological Process 2018
Set type: genes annotated to a Gene Ontology biological process

Genes (14):
smg-1, smg-2, skih-2, smg-3, smg-4, eri-7, smgl-2, smg-5, ncbp-1, smg-8, smg-6, smg-7, rnp-4, smg-9
